Organism: Homo sapiens
Source: Enrichr library miRTarBase 2017
Set type: experimentally supported targets of a microRNA
Resource: http://mirtarbase.mbc.nctu.edu.tw/

Genes (182):
TNFSF8, FGFR1OP2, CELF1, GDF11, SCN1A, LMBR1L, PLCXD3, ING5, AQR, EIF2AK2, TYRO3, ZFP36L2, CYBB, ZNF664, E2F2, PELO, ABCB7, EPHX2, HSP90AA1, H2AC19, PRSS38, MCOLN3, FAM199X, EFCAB14, TADA2A,
PALD1, ADAM19, ATP10D, NUMBL, LAT2, SP1, QTMAN, C15orf61, THBS2, CMKLR1, YY2, KHDC4, USP49, GALC, SHANK2, RXRB, FBXO44, ANKRD52, NASP, LRRC20, COA4, ZNF740, PIGP, PPP3R1, TRAF7,
KIRREL1, KIAA0319, RCBTB1, ARMC10, SOX4, PABPN1, GLO1, CABP4, TMLHE, VN1R1, ATXN7L3, GGA1, CBS, KMT2D, CXXC5, ZNF48, CRAMP1, PMEPA1, POU6F1, C8A, NOTCH2, GIGYF1, KLHL5, ZNF562, TAF1D,
ACVR2B, MAP3K2, HSPA5, TENM4, GPR176, IPO11, GDF6, SSTR3, NOL9, DUSP22, GNG12, MAPK8IP3, TTPAL, CCT7, CILP2, CERS6, KCNJ6, KLF8, ACVRL1, S1PR3, UBA6, MMAB, GALNT8, SAMD12, ZSCAN16,
UBE2J1, SND1, ZKSCAN2, TIMM10, KCNMB4, CDHR1, UFM1, LPCAT3, CADPS2, PRMT7, LCOR, AMER1, DMRTB1, ZNF446, TECPR2, TAFAZZIN, PAN2, SERPINA4, ACTRT3, METTL21A, CLMN, VMA22, NEDD9, ANKLE1, STMN1,
NDST1, MIDN, FAM204A, STARD3NL, BLOC1S5, MLF2, MYO5A, FYRD1, LRRC47, APLN, SMIM18, H2AC18, SNX1, KLK2, ZDHHC21, TWSG1, PHF20L1, XPNPEP3, DCAF5, LONRF3, ASGR1, TNS4, PRICKLE1, LLPH, CALN1,
EPX, MDFI, DDR2, GCC1, RHEBL1, NUP42, SUCLG2, UBE2K, ZSCAN22, DYM, RBMXL1, DHODH, NCAPG2, PTBP1, KDM7A, BAHD1, PDCD4, UMPS, PANK3, CD44, QTRT1, WAC, FLOT1, TCEANC2, LSAMP,
DNAJC30, IP6K1, RNF128, SLC12A7, REEP2, NDUFAF6, BCL2L2-PABPN1

Gene list: hsa-miR-6756-3p
